# GO0045820 negative regulation of glycolysis

Organism: Homo sapiens
Source: miEAA, miRWalk GO mature

microRNAs (18):
hsa-miR-1-3p, hsa-miR-101-3p, hsa-miR-10b-5p, hsa-miR-124-3p, hsa-miR-140-5p, hsa-miR-141-3p, hsa-miR-181a-5p, hsa-miR-197-3p, hsa-miR-21-5p, hsa-miR-22-3p, hsa-miR-221-3p, hsa-miR-29b-3p, hsa-miR-30c-5p, hsa-miR-335-5p, hsa-miR-365a-3p, hsa-miR-519d-3p, hsa-miR-615-3p, hsa-miR-98-5p
